# orf3

Organism: Homo sapiens
Source: Harmonizome dataset GeneRIF Biological Term Annotations
Set type: biological term
Association: gene-biological term associations from literature-supported statements describing functions of genes
Measurement: association by literature curation

Genes (10):
AMBP, TSG101, SH3KBP1, SP1, PML, TRIM24, SP3, CBL, YY1, DAXX
